Organism: Schizosaccharomyces pombe
Source: Gene Ontology annotations
Aspect: biological process
Evidence codes: IBA biological aspect of ancestor; IEA electronic annotation

Genes annotated directly (1):
- los1 (karyopherin exportin-T Los1): involved in, IEA; IBA

GO term: tRNA re-export from nucleus
The directed movement from the nucleus to the cytoplasm of a tRNA that was previously exported to the cytoplasm and then imported back into the nucleus. The processes of primary tRNA export and secondary export (re-export) can be distinguished because in organisms in which tRNA splicing occurs in the cytoplasm, the export of a mature tRNA must occur by re-export.
Identifier: GO:0071528
Synonyms: tRNA reexport from nucleus
Parent terms: is a tRNA export from nucleus
